# PF-06648671

Organism: Homo sapiens
Source: Probes & Drugs

Targets (18):
- APH1A (aph-1A gamma-secretase subunit): biochemical pActivity 8.16; cellular pActivity 8.1
- APH1B (aph-1B gamma-secretase subunit): biochemical pActivity 8.16; cellular pActivity 8.1
- BACE1 (beta-secretase 1): biochemical pActivity 4.7
- CTSD (cathepsin D): biochemical pActivity 4.7
- CYP2B6 (cytochrome P450 family 2 subfamily B member 6): biochemical pActivity 4.82
- CYP2C19 (cytochrome P450 family 2 subfamily C member 19): biochemical pActivity 4.77
- CYP2C8 (cytochrome P450 family 2 subfamily C member 8): biochemical pActivity 5.02
- CYP2C9 (cytochrome P450 family 2 subfamily C member 9): biochemical pActivity 5.21
- CYP2D6 (cytochrome P450 family 2 subfamily D member 6 (gene/pseudogene)): biochemical pActivity 4.8
- CYP3A4 (cytochrome P450 family 3 subfamily A member 4): biochemical pActivity 4.82
- CYP3A5 (cytochrome P450 family 3 subfamily A member 5): biochemical pActivity 4.57
- NCSTN (nicastrin): biochemical pActivity 8.16; cellular pActivity 8.1
- PRSS1 (serine protease 1): biochemical pActivity 4.7
- PRSS2 (serine protease 2): biochemical pActivity 4.7
- PRSS3 (serine protease 3): biochemical pActivity 4.7
- PSEN1 (presenilin 1): biochemical pActivity 8.16; cellular pActivity 8.1
- PSEN2 (presenilin 2): biochemical pActivity 8.16; cellular pActivity 8.1
- PSENEN (presenilin enhancer, gamma-secretase subunit): biochemical pActivity 8.16; cellular pActivity 8.1
